# Snx30

Organism: Mus musculus
Source: miEAA, miRTarBase mature

microRNAs (17):
mmu-miR-34b-5p, mmu-miR-290a-5p, mmu-miR-1896, mmu-miR-129-1-3p, mmu-miR-19b-3p, mmu-miR-3064-5p, mmu-miR-3470a, mmu-miR-3110-5p, mmu-miR-3085-3p, mmu-miR-129-2-3p, mmu-miR-181a-5p, mmu-miR-292a-5p, mmu-miR-5125, mmu-miR-3087-3p, mmu-miR-15a-5p, mmu-miR-324-3p, mmu-let-7b-5p
